GO term: preribosome
Species: Mus musculus
Database: Gene Ontology annotations
Description: Any complex of pre-rRNAs, ribosomal proteins, and associated proteins formed during ribosome biogenesis.
Identifier: GO:0030684
Parent terms: is a ribonucleoprotein complex
Child terms with annotated genes: 90S preribosome (25); preribosome, large subunit precursor (17); preribosome, small subunit precursor (13); small-subunit processome (73)
Aspect: cellular component
Evidence codes: IEA electronic annotation; ISO sequence orthology

Genes annotated directly (3):
- Imp4 (IMP4, U3 small nucleolar ribonucleoprotein): part of, ISO; IEA
- Pin4 (peptidyl-prolyl cis/trans isomerase, NIMA-interacting, 4 (parvulin)): part of, ISO
- Imp3 (IMP3, U3 small nucleolar ribonucleoprotein): part of, ISO; IEA

Further genes annotated to more specific terms (102):
Aatf, Bms1, Bop1, Bysl, Casp8, Dcaf13, Ddx54, Dhx37, Dimt1, Dnttip2, Ebna1bp2, Emg1, Exosc10, Fbl, Fbll1, Fcf1, Fsaf1, Ftsj3, Heatr1, Kri1, Krr1, Ltv1, Mak16, Mphosph10, Mrto4,
Nat10, Ngdn, Nip7, Nob1, Noc2l, Noc4l, Nol10, Nol6, Nol7, Nop14, Nop56, Nop58, Nop9, Nsa2, Pdcd11, Pes1, Pno1, Ppan, Prkdc, Pwp2, Rcl1, Riok1, Riok2, Riok3, Rpf1,
Rps11, Rps12, Rps13, Rps14, Rps15a, Rps16, Rps17, Rps19, Rps19bp1, Rps23, Rps24, Rps27, Rps27a, Rps28, Rps3a1, Rps4x, Rps5, Rps6, Rps7, Rps8, Rps9, Rrp1, Rrp1b, Rrp36, Rrp7a,
Rrp9, Rrs1, Slx9, Snu13, Srfbp1, Tbl3, Tsr1, Utp11, Utp14a, Utp14b, Utp15, Utp18, Utp20, Utp23, Utp25, Utp3, Utp4, Utp6, Wdr12, Wdr3, Wdr36, Wdr43, Wdr46, Wdr74, Wdr75,
Xrcc5, Zfp622
